Organism: Danio rerio
Source: ZFIN single-gene phenotypes, by affected structure or process
Aspect: biological process

Genes whose perturbation gives this phenotype (5):
- ndst1b (N-deacetylase/N-sulfotransferase (heparan glucosaminyl) 1b): (decreased occurrence) AB/TU + MO1-ndst1b ZDB-PUB-091101-17
- uxs1 (UDP-glucuronate decarboxylase 1): (decreased occurrence) uxs1<hi954Tg/hi954Tg>; y1Tg ZDB-PUB-120809-5
- extl3 (exostosin like glycosyltransferase 3): (increased occurrence) extl3<tm70g/tm70g>; y1Tg ZDB-PUB-120809-5
- ext2 (exostosin glycosyltransferase 2): (increased occurrence) ext2<tw25e/tw25e>; y1Tg ZDB-PUB-120809-5
- b3gat3 (beta-1,3-glucuronyltransferase 3 (glucuronosyltransferase I)): (decreased occurrence) b3gat3<hi307Tg/hi307Tg>; y1Tg ZDB-PUB-120809-5

Phenotype: sulfation
The addition of a sulfate group to a molecule.
Identifier: GO:0051923
Synonyms: sulfonation; sulfur addition; sulphation; sulphur addition
Parent terms: is a sulfur compound metabolic process
